Organism: Mus musculus
Source: Gene Ontology annotations
Aspect: molecular function
Evidence codes: IBA biological aspect of ancestor; IEA electronic annotation; ISO sequence orthology; ISS sequence or structural similarity

Genes annotated directly (5):
- Pcif1 (phosphorylated CTD interacting factor 1): enables, IEA; ISO
- Rtf1 (RTF1, Paf1/RNA polymerase II complex component): enables, IBA
- Leo1 (Leo1, Paf1/RNA polymerase II complex component): enables, IBA
- Scaf4 (SR-related CTD-associated factor 4): enables, ISS; IBA; ISO
- Scaf8 (SR-related CTD-associated factor 8): enables, ISS; IEA; ISO

GO term: RNA polymerase II C-terminal domain phosphoserine binding
Binding to phosphorylated serine residues in the C-terminal domain of RNA polymerase II.
Identifier: GO:1990269
Synonyms: RNA Pol II C-terminal domain phosphoserine binding; RNAP II C-terminal domain phosphoserine binding
Parent terms: is a phosphoserine residue binding; is a RNA polymerase II C-terminal domain binding
